# NONMMUG034531

Organism: Mus musculus
Source: miEAA, NPInter precursor

microRNAs (2):
mmu-mir-27b, mmu-mir-27a
